Organism: Mus musculus
Source: Enrichr library Allen Brain Atlas 10x scRNA 2021
Set type: marker genes of a cell type
Resource: https://portal.brain-map.org/

Up-regulated or higher (29):
- Pou2f1 (POU domain, class 2, transcription factor 1)
- Stk39 (serine/threonine kinase 39)
- Slc6a15 (solute carrier family 6 (neurotransmitter transporter), member 15)
- Pole4 (polymerase (DNA-directed), epsilon 4 (p12 subunit))
- Rab8b (RAB8B, member RAS oncogene family)
- Kpna4 (karyopherin subunit alpha 4)
- Sypl1 (synaptophysin like 1)
- Phc2 (polyhomeotic 2)
- Rnf2 (ring finger protein 2)
- Nab1 (Ngfi-A binding protein 1)
- Slc44a1 (solute carrier family 44, member 1)
- Ranbp9 (RAN binding protein 9)
- Snx12 (sorting nexin 12)
- Kdm5b (lysine demethylase 5B)
- Ksr1 (kinase suppressor of ras 1)
- Synrg (synergin, gamma)
- Bcr (BCR activator of RhoGEF and GTPase)
- Ckmt1 (creatine kinase, mitochondrial 1, ubiquitous)
- Adamts2 (ADAM metallopeptidase with thrombospondin type 1 motif 2)
- Thap12 (THAP domain containing 12)
- Fndc4 (fibronectin type III domain containing 4)
- Map2k6 (mitogen-activated protein kinase kinase 6)
- Fam234b (family with sequence similarity 234, member B)
- Tmem91 (transmembrane protein 91)
- Crocc (ciliary rootlet coiled-coil, rootletin)
- Efnb2 (ephrin B2)
- Nexmif (neurite extension and migration factor)
- St6galnac3 (ST6 (alpha-N-acetyl-neuraminyl-2,3-beta-galactosyl-1,3)-N-acetylgalactosaminide alpha-2,6-sialyltransferase 3)
- Cds1 (CDP-diacylglycerol synthase 1)

Down-regulated or lower (6):
Sorbs2, Mef2c, Dcc, Kcnab1, Spock1, Ablim1

Gene set: Mouse 268 ProS
